P-type calcium transporter activity
Saccharomyces cerevisiae S288C, Gene Ontology annotations

Enables the transfer of a solute or solutes from one side of a membrane to the other according to the reaction: ATP + H2O + Ca2+(in) = ADP + phosphate + Ca2+(out).

Identifier: GO:0005388
Synonyms: ATP-dependent calcium transmembrane transporter activity; calcium transmembrane transporter activity, phosphorylative mechanism; calcium transporting ATPase activity; calcium-transporting ATPase activity
Parent terms: is a calcium ion transmembrane transporter activity; is a P-type ion transporter activity; is a ATPase-coupled monoatomic cation transmembrane transporter activity
Aspect: molecular function
Evidence codes: IBA biological aspect of ancestor; IDA direct assay; IEA electronic annotation; IGI genetic interaction; IMP mutant phenotype

Genes annotated directly (2):
- PMC1 (calcium-transporting ATPase PMC1): enables, IMP PMID:10431803; IGI with PMR1 PMID:7507493; IEA; IBA
- PMR1 (Ca(2+)/Mn(2+)-transporting P-type ATPase PMR1): enables, IDA PMID:10545175; IMP PMID:10545175; IMP PMID:1379856; IEA; 1 more
